Organism: Homo sapiens
Source: Harmonizome dataset InterPro Predicted Protein Domain Annotations
Set type: protein domain
Association: protein-protein domain associations by sequence similarity to domain signatures
Measurement: association by computational motif search

Genes (23):
- CIITA (class II major histocompatibility complex transactivator)
- NAIP (NLR family apoptosis inhibitory protein)
- NLRC3 (NLR family CARD domain containing 3)
- NLRC4 (NLR family CARD domain containing 4)
- NLRC5 (NLR family CARD domain containing 5)
- NLRP1 (NLR family pyrin domain containing 1)
- NLRP10 (NLR family pyrin domain containing 10)
- NLRP11 (NLR family pyrin domain containing 11)
- NLRP12 (NLR family pyrin domain containing 12)
- NLRP13 (NLR family pyrin domain containing 13)
- NLRP14 (NLR family pyrin domain containing 14)
- NLRP2 (NLR family pyrin domain containing 2)
- NLRP3 (NLR family pyrin domain containing 3)
- NLRP4 (NLR family pyrin domain containing 4)
- NLRP5 (NLR family pyrin domain containing 5)
- NLRP6 (NLR family pyrin domain containing 6)
- NLRP7 (NLR family pyrin domain containing 7)
- NLRP8 (NLR family pyrin domain containing 8)
- NLRP9 (NLR family pyrin domain containing 9)
- NLRX1 (NLR family member X1)
- NOD1 (nucleotide binding oligomerization domain containing 1)
- NOD2 (nucleotide binding oligomerization domain containing 2)
- TEP1 (telomerase associated protein 1)

Gene list: NACHT nucleoside triphosphatase
Link: https://www.ebi.ac.uk/interpro/entry/IPR007111
